Organism: Saccharomyces cerevisiae S288C
Source: Gene Ontology annotations
Aspect: biological process
Evidence codes: IMP mutant phenotype

Genes annotated directly (2):
- NUD1 (Nud1p): involved in, IMP PMID:42384729
- BUD14 (protein phosphatase regulator BUD14): acts upstream of or within, IMP PMID:39296336

Further genes annotated to more specific terms (3):
- ASE1 (Ase1p)
- CIN8 (kinesin motor protein CIN8)
- KIP1 (Kip1p)

GO term: mitotic spindle pole body organization
A process that is carried out at the cellular level which results in the assembly, arrangement of constituent parts, or disassembly of a mitotic spindle pole body.
Identifier: GO:1905047
Parent terms: is a spindle pole body organization
Child terms with annotated genes: initial mitotic spindle pole body separation (4)
